# oxidoreductase activity, acting on the ch-ch group of donors

Organism: Homo sapiens
Source: Harmonizome dataset GO Molecular Function Annotations
Set type: molecular function
Association: gene-molecular function associations from curated gene annotations
Measurement: association by literature curation

Catalysis of an oxidation-reduction (redox) reaction in which a CH-CH group acts as a hydrogen or electron donor and reduces a hydrogen or electron acceptor. (Gene Ontology, GO_0016627)

Genes (55):
ACAA1, ACAD10, ACAD11, ACAD8, ACAD9, ACADL, ACADM, ACADS, ACADSB, ACADVL, ACOX1, ACOX2, ACOX3, ACOXL, AKR1C1, AKR1C2, AKR1C3, AKR1D1, BDH2, BLVRA, BLVRB, COX15, CPOX, DECR1, DECR2,
DHCR24, DHCR7, DHDH, DHODH, DPYD, DUS1L, DUS2, DUS3L, DUS4L, FASN, GCDH, IVD, LBR, MECR, PECR, PPOX, PTGR1, PTGR2, RETSAT, RSAD1, SDHA, SDHB, SDHC, SDHD, SRD5A1,
SRD5A2, SRD5A3, TECR, TECRL, TM7SF2

Link: http://amigo.geneontology.org/amigo/term/GO:0016627
